Organism: Homo sapiens
Source: ChEA3 tissue library, lymphatic
Content: genes co-expressed with the factor in samples of this tissue

Co-expressed genes (300):
SNX33, TMEM185A, ISM1, GPER1, RP5-877J2.1, MYRIP, EFHD1, RERG, FXYD1, LYNX1, NPY5R, CNTN3, HEPH, SMARCD3, ITGA8, FMOD, FCHO2, APCDD1, CPQ, CTSK, SHLD2P1, CZIB, PMP2, OLFML2B, PLA2G4A,
NDN, SGCE, FTH1P20, MAMDC2, MAB21L1, TCEAL1, RTL8B, VPS37C, OSR2, BORCS7, FTH1P10, HGF, MFAP4, DCAF12L2, SERPINI1, BUD13P1, MEPCE, CYP4X1, TCEAL6, RP11-472B18.1, KRT8P31, TMEM100, RP11-540D14.8, RP11-397G5.2, UNC93B3,
TM2D1, DNAAF8, LRRN4CL, CSGALNACT1, PDGFRL, SCUBE3, TBC1D3JP, ACTA2, FABP5P11, RP11-261C10.8, OR14K1, FTH1P11, RP11-326E7.1, CTD-2561J22.3, ANGPTL1, PRELP, ICAM4, MTMR11, ZFYVE9P1, PDLIM3, CBX3P9, PUDPP2, MEMO1P1, TMOD1, RP13-383K5.4,
RP11-46A10.6, CPE, RP11-618P17.4, TTC23L, RP11-536C10.12, RP11-117N2.2, RPL13AP25, CTBP2P8, MPRIPP1, CBX3P1, HK2P1, SMOC2, CTC-329H14.1, CRIPTOP5, NAP1L1P2, CPED1, VDAC1P4, PLN, PIH1D2, CCN5, KCTD15, THRAP3P1, RPL26P19, FTH1P12, AC068522.4,
IMMP2L, LHFPL6, DSTN, ATP8B5P, PRRG2, HSPB3, MXRA8, CRTAP, SCOC, CNN1, RAMP3, NPM1P39, TGIF2-RAB5IF, DBNDD2, IGHV1OR15-3, RP11-100N21.1, POLR2CP1, GDF3, SFRP1, MXRA7, WASF3, ARL8A, RP11-145O15.2, RASL12, SELENOM,
CCNP, KLF11, PDILT, TPM2, ENTREP1, STMN1P1, CASQ2, RP11-481H12.1, NXPH3, TNXB, RAB9B, TRIM54, PHYHIP, ZNF204P, OGN, MS4A6E, GOLGA6L4, TCEAL4, RAMP2, ZIC4, SFT2D3, ACKR4, RP11-329A14.1, RBMS3, DNAJC5G,
CXCL12, IRAG1, RIPPLY2, LMBRD1, CSRP1, EFEMP2, IFI27L1, PALLD, GARNL3, ACSBG2, RP11-228M15.1, KLF4, GATA2, MYLK, GSC, KCNAB1, GAS6, RPL36AP48, AC024592.12, GPRASP2, ACKR3, BCL7B, FHL5, DIP2C, PCDHB4,
HIGD1AP11, RPL7P21, AC003682.17, MSRB3, GLT8D2, VEGFD, MAOB, HSPB2, GAS1, GADD45B, HSPB2-C11orf52, TUBBP2, GPC3, NEXN, CCDC3, CPXM2, HSP90AB3P, B9D1, C19orf44, DES, HNRNPA3P6, KRT16P6, TMEM35A, TMEM109, SOD3,
SGCA, TMEM200B, PLAAT1, NUDT17, KANK2, NRN1, ABRA, KCND3, CRYAB, TMEM47, STOX2, ADAM33, GALNT15, GUCY1B1, TENT5B, ROR2, TMEM252, DAB1, LNP1, PABPC1P4, IGHV3-62, GJA4, NEK3, SNTG2, FADS6,
RXRG, C1orf216, SPARCL1, FIBIN, LMOD1, NTSR2, PLA1A, HERC2P9, IGFBP6, MYLKP1, FEZ1, GDF10, SPEG, ATP6V1E1, RBPMS, ADAMTS20, CFL2, ANKRD29, BCAM, GRP, RP4-635A23.4, PTCHD3, ZCCHC24, ZNF835, COPZ2,
MYOC, BOLA1, ANGPTL2, RP11-548K23.11, RP11-399E6.2, AOC3, PDE1A, MYOCD, ACKR1, KARS1P2, ADGRL3, TCEAL7, KCNS2, XG, TBC1D12, SLC26A10P, PROS1, FABP3, SLC27A1, LTBP4, ECM2, PSORS1C1, PARM1, LGALS3, SLMAP,
ETV2, EPS8, WBP1L, NPTN, ADH5, CFD, TUBAL3, RP11-548H18.2, THRB, EDIL3, FBLN5, RPL9P31, MEGF10, LEFTY2, PNCK, ITGA7, YWHAZP3, C1QTNF2, PPP1R14A, CLEC3B, PLBD1, HIGD1A, ANGPTL5, SELP, HAPLN2

Transcription factor: TEF (TEF transcription factor, PAR bZIP family member)
